Organism: Homo sapiens
Source: Harmonizome dataset Pathway Commons Protein-Protein Interactions
Set type: interacting protein
Association: protein-protein associations from low-throughput or high-throughput protein-protein interaction data
Measurement: association by data aggregation

Genes (13):
- CD44 (CD44 molecule (IN blood group))
- FURIN (furin, paired basic amino acid cleaving enzyme)
- LRP1 (LDL receptor related protein 1)
- LRP1B (LDL receptor related protein 1B)
- LRP2 (LDL receptor related protein 2)
- LRP3 (LDL receptor related protein 3)
- LRP4 (LDL receptor related protein 4)
- LRP5 (LDL receptor related protein 5)
- LRP6 (LDL receptor related protein 6)
- MMP2 (matrix metallopeptidase 2)
- NECTIN1 (nectin cell adhesion molecule 1)
- NRF1 (nuclear respiratory factor 1)
- TNF (tumor necrosis factor)

Set: MMP17
matrix metallopeptidase 17 (membrane-inserted). Proteins of the matrix metalloproteinase (MMP) family are involved in the breakdown of extracellular matrix in normal physiological processes, such as embryonic development, reproduction, and tissue remodeling, as well as in disease processes, such as arthritis and metastasis. Most MMP's are secreted as inactive proproteins which are activated when cleaved by extracellular proteinases. The protein encoded by this gene is considered a member of the membrane-type MMP (MT-MMP) subfamily. However, this protein is unique among the MT-MMP's in that it is a GPI-anchored protein rather than a transmembrane protein. The protein activates MMP-2 by cleavage. [provided by RefSeq, Jul 2008] (NCBI Entrez Gene Database, 4326)
Link: http://www.ncbi.nlm.nih.gov/gene/4326
